GO term: regulation of cristae formation
Species: Gallus gallus
Database: Gene Ontology annotations
Description: Any process that modulates the frequency, rate or extent of cristae formation.
Identifier: GO:1903850
Parent terms: is a regulation of mitochondrion organization
Regulates: regulates cristae formation
Child terms with annotated genes: positive regulation of cristae formation (3)
Aspect: biological process
Evidence codes: IEA electronic annotation

Genes annotated directly (1):
- OMA1 (OMA1 zinc metallopeptidase): involved in, IEA

Further genes annotated to more specific terms (3):
PINK1, ADCK1, MICU1
